# Top 500 down genes for SARS-CoV-2 late-stage infection in human female blood from GSE161731

Organism: Homo sapiens
Source: Enrichr library COVID-19 Related Gene Sets 2021
Set type: gene sets from coronavirus studies: infection signatures, host interactors and screen hits
Resource: https://maayanlab.cloud/covid19/

Genes (498):
VMA21, GPBP1, COPS4, SNRPD1, ACADM, RPS23, ATP5MK, ZNF22, PTRHD1, HMGN3, NUCKS1, SLC35A1, RPAP3, OLA1, MTREX, VBP1, DRAM2, RPL39L, RGS18, ELMOD2, ZFAND6, ADH5, EIF4E, COX7C, ZNF227,
EXOSC8, DNAJC2, NFU1, SNRPB2, TBC1D15, CEP57, RPS7, SNX2, PSMB1, TSNAX, ATP5F1C, TBCA, PSMC6, CRBN, ZNG1B, TASOR, PPA1, HSP90AA1, EIF3E, ATP6V1G1, EIF2S1, KYAT3, JCHAIN, COMMD6, RPL7,
SSB, RPS3A, GTF2H5, DCUN1D5, DNAJC8, MRPL48, GLRX3, NDUFAF7, GPR171, TMEM126B, NSMCE4A, GNL3, GFM2, RPL5, HIKESHI, FBXO33, NIF3L1, EBAG9, PUS7L, UBE2N, GMFG, NDUFAF2, MRPS33, CLEC4A, PFDN5,
CYP2R1, COX7B, TATDN1, TPRKB, PARL, BLOC1S2, PSMA4, TRIM33, KLRB1, TMEM126A, WASHC3, ZNF230, HMGB2, SMC3, GRPEL2, RPS15A, SHLD2, DNAJC21, ZNF277, ZUP1, TAX1BP1, MRPL13, ANP32E, TMEM14C, ZCCHC10,
ATP5PF, PHF5A, GIMAP7, ZC3H15, ARPC3, LARP7, TPT1, BTF3L4, GPR18, MARCHF1, MCTS1, RBAK, IFT57, MED21, PPP1CB, TMA7, SS18L2, ATP5PO, CCNH, PMPCB, SNRPG, RAB18, TAF1D, CALHM6, TNFRSF17,
RPS29, NDUFA5, FRA10AC1, CDC27, UQCRQ, RBM3, CCDC91, HNMT, ZNF480, RPL27A, PYROXD1, SPTSSA, MRPL33, MRPL32, POLR2K, PIN4, MTERF2, UQCRH, RPL22L1, PMS1, CHMP5, IFT20, NKAPD1, COXFA4, RPL34,
NFYB, FKBP3, CCDC90B, MKLN1, TAF9, PNPLA8, TOMM7, YEATS4, MRPS31, GGCT, POLB, SRP72, ATP5PB, MRPL40, RETREG1, EID1, SKIC8, AIMP1, TIMM8B, RPL4, SAXO6, SVIP, ENTPD1, ZNF613, NDUFB2,
MRPL47, DNAJA1, NOC3L, LXN, MTIF3, MRPS22, GALC, POT1, NMD3, MYNN, SAR1B, KTN1, TMEM59, NDUFAF8, LSM1, PPIL3, DPY30, KYNU, DNAJC15, POLR3GL, OXSM, HPF1, ZNF354A, CWC15, HSBP1,
CASP3, CARD16, DPM1, HAT1, NPM1, PPA2, GIMAP2, NSMCE2, MS4A6A, TAF7, TRAT1, RPL9, SKA2, KLRC1, PPIA, ZDHHC17, CCT2, ACAT1, APIP, MFSD1, RPL30, ZNF845, HLA-DRA, ZBED5, UTP6,
RIOK2, TRIAP1, IDI1, ANXA1, IFT25, RICTOR, TIMM17A, SH2D1A, RPS13, PPIG, RALA, DBI, PPP4R2, ARL14EP, RPL41, IGBP1, NT5C3A, UFM1, RWDD1, CDC37L1, TOMM20, PDCD10, YPEL5, NUP42, CWF19L2,
ATP6V1D, ABCD3, NDUFA6, COX7A2, DLD, METTL21A, OBI1, NAA15, CEBPZ, HENMT1, SKIL, SRGN, ZNF14, TVP23B, ZFAND1, NDUFB3, EIF3M, TRAPPC13, ATG3, SLIRP, DYNLT3, MIX23, PCMT1, RPS24, MRPS21,
NIFK, PLRG1, SNRPD2, MED7, CSTA, TCEAL8, KRCC1, RTRAF, BTLA, BRIX1, ATP5MG, NSA2, BIRC2, NAE1, NDUFS5, POLE4, VRK1, MRPL22, RPL26L1, CLNS1A, TMEM168, TSLIG1, TMCO1, NAA20, ASNSD1,
VAMP4, COX6C, ZNF563, FBXO4, CALM2, CCDC88A, EMC2, CCDC59, TXNDC17, DMAC1, RBIS, HMGB1, CMC2, DLG1, SEC62, RPS21, CAMLG, SYF2, PAIP2, SRP14, MRPS18C, SMIM30, SMC5, RPL27, RARS2,
DDX50, ZNF267, FASTKD1, SNRPE, HELQ, RPL39, S100A8, DCAF13, THAP5, RPS18, NUCB2, ZNF280D, DUSP12, OARD1, EIF2S2, RPL11, RPS17, SUMO1, NDUFAB1, PTPN2, COPS2, EVI2A, UQCRB, BCL2A1, LPAR6,
ZBTB33, ERH, RPL24, ACTR10, GZMA, PSMA3, ATP5ME, RRAS2, NUDCD1, METTL18, HINT1, RPL6, RPS6, GDI2, RPS25, HAUS1, NUP35, STARD3NL, ZNF253, XPA, RBX1, PAIP1, MPHOSPH10, ATP5MJ, ECHDC1,
SNX14, RSL24D1, ACTR6, SEM1, RPS27A, AIF1, RPF1, CBX3, NDUFB5, BET1, MRPL1, SEC11C, WDR75, USP16, ENY2, LSM3, MRPS14, OSTC, NDUFS4, ZNF181, SF3B6, MRPS23, WDR89, VAMP7, B2M,
MKKS, METAP2, FAM204A, MRPL3, EAF2, MOCS2, RPS20, KIN, AP1S2, TMX1, VPS50, BBS4, DNTTIP2, ESF1, ERGIC2, CD52, ZNG1A, RPL15, RPL35A, PSMC2, PTRH2, ANKRD12, BEX2, ERLEC1, FXR1,
IFT74, EEF1B2, KIF20B, VPS29, RPL21, ARID4B, CUTC, RPL26, EED, PUM3, RPL31, MRPL50, PSMD10, SMC2, ESCO1, RPS8, GNL2, HDDC2, CLEC4D, CCDC82, TRMT10C, NDUFA1, MRPL45, CIAO2A, SLU7,
POLR3F, TXNDC9, CEP85L, ATG5, LUC7L3, COPS5, RPL23, DPH5, MAGOH, METTL5, CAPZA2, MTERF1, CETN3, SCCPDH, REEP5, SNX4, GTF2F2, CAPZA1, NGDN, UPF3B, SRP9, TMEM70, LSM8, EEF1A1, RNF7,
SUB1, TXN, STXBP3, SMIM10L1, METTL14, COX7A2L, PEX2, RPS27, RABGGTB, GTF2B, RPL35, NIPSNAP3A, STAG2, ATP5F1E, CFAP36, ZNF32, SEC11A, UBA3, EIF2A, ABCB7, ZCCHC17, ZNF226, NOP58

Study: GSE161731
